Organism: Macaca mulatta
Source: Gene Ontology annotations
Aspect: biological process
Evidence codes: IEA electronic annotation

Genes annotated directly (1):
- TRAP1 (TNF receptor associated protein 1): involved in, IEA

GO term: translational attenuation
Translational attenuation is a regulatory mechanism analogous to ribosome-mediated transcriptional attenuation. The system requires the presence of a short ORF, called a leader peptide, encoded in the mRNA upstream of the ribosome-binding site and start codon of the gene whose translation is to be regulated. Certain conditions, such as presence of the antibiotic tetracycline in bacteria or amino acid starvation, may cause slowing or stalling of the ribosome translating the leader peptide. The stalled ribosome masks a region of the mRNA and affects which of two alternative mRNA folded structures will form, therefore controlling whether or not a ribosome will bind and initiate translation of the downstream gene. Translational attenuation is analogous to ribosome-mediated transcriptional attenuation, in which mRNA remodeling caused by ribosome stalling regulates transcriptional termination rather than translational initiation.
Identifier: GO:0009386
Parent terms: is a regulation of translation
